# THAP12 (THAP domain containing 12)

Organism: Homo sapiens
Source: ChEA3 tissue library, liver
Content: genes co-expressed with the factor in samples of this tissue

Co-expressed genes (300):
G2E3, TASOR, CPSF2, WAPL, DIS3, MIS18BP1, XRN2, ZNF639, SLC71A1, MSANTD4, TEX10, XPO4, SOCS4, BORA, NAA50, PPP6R3, FAM20B, IFT80, HLTF, SUPT16H, MFN1, EXOC5, RYK, NUDT21, UBA2,
PICALM, ATP11B, GMPS, RB1, TOPBP1, RP11-173A8.2, STAG1, EIF2A, SMARCA5, FANCM, TAF1B, USP1, SGO2, RBBP4, RBM12, MATR3, ANKRD13C, DHX9, DHX15, HAUS6, DNAJC13, EIF2S1, NPAT, DBF4, ABCE1,
PHF6, U2SURP, RNF169, DDX20, CEP97, WDHD1, ETF1, RBL1, CKAP2, DIAPH3, KIF11, ARHGAP11A, KPNA4, BCAT1, ATP7A, BTBD1, ATP6V1A, HEATR1, AREL1, IARS1, TRMT5, UBR7, PRKCI, SMARCAD1, KIF18A,
CAND1, FBXO5, CIP2A, HMGB3P14, GTF2F2, FBXO34, TAF4B, NUP58, EPRS1, PPAT, FANCB, POLR2M, NCBP1, NAA15, SPAST, NUP133, RIF1, BRCA2, RP11-381E24.1, SYNCRIP, RANBP2, AQR, DLGAP5, DPP8, TRIP12,
ACAP2, ZW10, LARS1, TTK, CKAP5, PLK4, TBC1D23, DEPDC1, BLM, SUZ12, EPS15, CLTC, PCNX4, ARMC8, SNX6, DNM1L, RHOQP1, EIF3EP1, IREB2, XRCC5, KIF14, CAB39, SRPK1, CDV3, SRSF1,
PIK3CA, KIAA1143, DBR1, FXR1, RPS3, SMCHD1, G3BP1, NBN, URB2, NUDT4B, NUDT4P2, KIF20B, BTBD7, ZBTB11, MAK16, ZNF146, LRPPRC, SLC71A2, RAD51B, SENP1, TOP2B, CHEK1, XPO1, RP11-225N10.3, INTS13,
FAR1, GTPBP8, ERI1, IPO5, SMC2, CDC27, CDCA2, HSPA8, QTRT2, GTF2A1, AP2B1, GTF2H3, ZWILCH, TMED8, ASPM, RP4-714D9.4, MRE11, FBXO30, CCP110, C8orf88, HK1, ERBIN, VIRMA, VPS50, DCP2,
POLE2, BUB1, DDIAS, RLIM, ZNF175, UTP15, MTREX, HMMR, SP4, TAF2, INTS4, GTF3C3, HNRNPC, NUP205, TNPO1, SNX18P7, RNF6, SMIM10, ARHGAP19, SRSF10, LRR1, PPP1CC, APC, ZNF45, CAPRIN1,
CENPE, INTS2, ATM, CNOT6, CTBP2, VPS41, RP11-95I19.2, CSDE1, AGTPBP1, GAPVD1, PTP4A2, ZFR, SENP6, RP11-454L9.2, OSBPL3, RNGTT, PTBP3, RP11-665C16.1, KIF23, DHFRP1, RFC3, GTF3C4, ZNF148, CEP295, ESCO2,
MSH2, SLK, CENPI, AP4E1, FANCI, UTP20, GTF2H1, SERBP1, CPSF3, KBTBD8, NEDD1, GALC, BACH1, FUBP1, KNL1, BBX, ZNF227, MAP3K7, SUV39H2, STIL, CEP76, RHOT1, STRN, WDR3, MIB1,
DDHD2, DDX21, SMC4, KDM5A, TMPO, RPSA, GPSM2, METTL4, CBX3, MCMBP, RPL4, HNRNPR, NDC1, KIAA1586, UBR1, ARL6, DDX6, WDR76, PPP1R12A, RMP64, NDC80, ZGRF1, RAD51AP1, PTPN11, CENPF,
KIAA0586, TMEM14EP, HNRNPK, PDS5B, RPL6, GNPDA2, COPB2, EED, KATNAL1, SKIC3, TANC1, TXNDC16, TRIM59, NRSN1, NAA25, DDX50, DHX40, CDK1, POLD3, CDC7, DEK, POC5, RP11-564D11.3, G3BP2, AGPAT5
